Disease: developmental dysplasia of the hip 3
Species: Homo sapiens
Database: GenCC gene-disease validity submissions
Identifier: MONDO:0958037

Genes (1):
- LRP1 (LDL receptor related protein 1): limited (autosomal dominant, Ambry Genetics); moderate (autosomal dominant, PanelApp Australia) PMID:36067312
